abu-14
Caenorhabditis elegans, WormEnrichr library PPI Hubs BioGRID 2018

Set type: interaction partners of the named gene

Genes (17):
- abu-1 (Activated in Blocked Unfolded protein response)
- abu-10 (Activated in Blocked Unfolded protein response)
- abu-15 (Activated in Blocked Unfolded protein response)
- col-167 (Nematode cuticle collagen N-terminal domain-containing protein)
- crim-1 (Cysteine-rich motor neuron 1 protein;Cysteine-rich motor neuron 1 protein-like)
- daf-4 (Cell surface receptor daf-4;Serine/threonine-protein kinase receptor;receptor protein serine/threonine kinase)
- F30H5.3 (BPTI/Kunitz inhibitor domain-containing protein)
- hpo-34 (Protein kinase domain-containing protein;ZM domain-containing protein)
- lon-1 (Protein lon-1;SCP domain-containing protein)
- metl-13 (Methyltransferase domain-containing protein)
- mig-6 (Papilin)
- pqn-71 (Prion-like-(Q/N-rich)-domain-bearing protein)
- scrm-1 (Phospholipid scramblase)
- sgt-1 (SGTA homodimerization domain-containing protein)
- W04B5.3 (Galectin)
- Y39B6A.1 (Histidine-rich glycoprotein-like)
- Y69H2.3 (Follistatin-like domain-containing protein;TIL domain-containing protein)
